Organism: Homo sapiens
Source: miEAA, miRTarBase mature

microRNAs (12):
- hsa-miR-16-5p
- hsa-miR-6749-3p
- hsa-miR-136-5p
- hsa-miR-5193
- hsa-miR-7977
- hsa-miR-6778-3p
- hsa-miR-92a-3p
- hsa-miR-205-5p
- hsa-miR-6829-3p
- hsa-miR-4267
- hsa-miR-6836-3p
- hsa-miR-6791-3p

microRNA set: EGLN2
